Organism: Homo sapiens
Source: Blood transcription modules (Li and others, 2014)

Genes (36):
IGLV2-23, BLOC1S5, CD27, LOC91316, LOC652493, IGKV1D-13, IGHG1, LOC100287723, IGKC, MZB1, IGHD, IGHM, IGL, TNFRSF17, PNOC, CYAT1, DERL3, LOC96610, IGKV4-1, IGLV1-44, LOC100289053, IGKV3-20, LOC100130100, LOC100293440, LOC100290557,
TXNDC5, IGHA1, IGHV3-48, IGH, IGLV3-19, IGKV1-5, IGLL5, IGK, POU2AF1, IGLJ3, IGLV4-60

Module: plasma cells, immunoglobulins (M156.1)
